# ZNF618 (zinc finger protein 618)

Organism: Homo sapiens
Source: ChEA3 tissue library, skin
Content: genes co-expressed with the factor in samples of this tissue

Co-expressed genes (300):
HCFC1, SRCAP, ZBTB12, NLGN2, CHAMP1, NUP62, MTCL1, LLGL1, SPINDOC, ILF3, TCF3, PLEKHG2, MYH10, ACIN1, SOX12, DBN1, SEC14L1, GNA12, POM121C, SYNGAP1, RHBDL3, RAVER1, CTXN1, CTB-50L17.10, MTCL2,
FAM171A2, ABL1, KHSRP, ELFN1, PCGF2, RP11-424C20.2, PEG10, TUBB, PRRC2A, GLIS2, LMNB1, WDR6, CALM3, NSD2, SYDE1, LMNB2, SF1, LASP1, ANKRD52, SNRNP200, POM121, DCAF7, GTSE1, KIFC1, TEAD2,
DAGLA, DLG4, EXTL3, LRRC4B, KIRREL1, RTN3P1, MGRN1, CARM1, CNOT3, TUBA1A, MEX3A, NES, RANBP3, SELENON, CTC-281F24.5, RP11-578F21.2, GANAB, CLCN6, MCM6, CUEDC1, CSNK1D, EWSR1, CD276, MLLT1, ATN1,
GBX2, SF3A1, TACC3, PTBP1, MCM2, APC2, ST8SIA2, HNRNPUL2-BSCL2, IGFBPL1, SOX3, CHERP, BCAR1, TENM3, SMARCB1, ZC3H18, SRRT, PRPF8, DCHS1, SMARCD1, MACROH2A2, TIMELESS, PLCG1, MAST2, RP11-697E2.7, IGDCC3,
GDF1, TMEM184B, DOT1L, REPIN1, RP11-278L15.3, TRIO, CRB2, MKI67, RP11-216N14.5, NCOR2, TMEM151B, FGFR1, CPSF7, CENPO, GNAS, KCNQ2, NEUROG2, INPPL1, DPYSL5, ZSWIM9, RP11-364B14.3, MYADM, MEGF8, CBX1, HNRNPUL1,
ZNF629, LIMK1, MED22, TSPAN18, NRGN, POU3F4, SETD1A, SAFB, SMARCA4, PCBP2, KIF2C, ARHGEF17, TGFB1I1, PXDN, FZD2, FOXP4, GLYR1, ACTN1, EFNA2, FBXL14, BRSK2, BTBD17, SEMA5B, SPEG, CCAR2,
ZC3H7B, NCAN, USP11, TMEM121B, PATZ1, MTA1, SCRN1, MCM7, POU3F2, ZMYM3, PTMS, ATXN2L, HNRNPM, TMEM200B, CRMP1, LARP1, ARHGAP35, POLR2A, PCNX3, SCRT1, COL2A1, INCENP, MAGED4B, ANKRD63, TMSB15A,
DAG1, RP11-864J10.2, VCL, FIGNL2, FUS, ITSN1, EN2, FLNA, HIRA, PRTG, CTNND2, EHMT2, RP11-10I6.2, SOX1, WDR62, EHD2, SERPINH1, SPSB4, KRT18P56, NASP, ZNF496, SYMPK, SPECC1L, MARCKSL1, TSPYL4,
CACNG7, FBXW8, DNMT1, RNPS1, PTOV1, ST6GALNAC5, SF3B2, CDH24, PPRC1, PIGQ, MAP4K4, MDK, B4GALNT4, LRRC55, LL0XNC01-240C2.1, CPNE4, KIF7, PPIL2, NDST1, UBE2O, FBXL7, NDUFB4P3, COTL1, SEC16A, KLHDC8A,
XRCC1, ZNF865, RBM14, H2AX, ARID1A, PLEKHO1, TEAD1, PACS1, GNAI2, PCDHGB7, FAM168A, DPYSL4, IPO9, SRRM2, GPR161, CCN1, CHST10, SMARCC2, GLI3, CNTFR, NACC1, RP11-603B24.2, PCDH8, NXPH1, PLCH1,
SHROOM3, CBL, CREB3L1, RAB11FIP3, ASAP1, PPP5C, NUMBL, PDLIM7, DCLK2, TAF6, ADD1, SHD, CMTM1, ZNF423, P3H4, POLE, TRIM28, KANK2, TOX3, RGMA, ZNF512B, PIP5K1C, PBX2, PLK1, FAM234A,
SEPTIN3, MYO1C, MAGED1, CELF3, KCTD10, PRKACA, STMN3, FXYD6, LRFN3, DMPK, BTBD2, MARCHF4, CCDC177, UBE2I, ARHGAP17, KIAA1549, ANKRD11, GCN1, VAC14, AFAP1, AC008746.5, CLIP2, NUP188, GALNT2, TMEM94
